box H/ACA snoRNA binding
Drosophila melanogaster, Gene Ontology annotations

Binding to a box H/ACA small nucleolar RNA.

Identifier: GO:0034513
Parent terms: is a snoRNA binding
Aspect: molecular function
Evidence codes: IBA biological aspect of ancestor

Genes annotated directly (2):
- Gar1 (Gar1 ribonucleoprotein): enables, IBA
- NHP2 (NHP2): enables, IBA
